Organism: Drosophila melanogaster
Source: Gene Ontology annotations
Aspect: molecular function
Evidence codes: IBA biological aspect of ancestor

Genes annotated directly: enables, IBA (4):
CG17652 mRpS18A mRpS18C mRpS6

GO term: small ribosomal subunit rRNA binding
Binding to small ribosomal subunit RNA (SSU rRNA), a constituent of the small ribosomal subunit. In S. cerevisiae, this is the 18S rRNA.
Identifier: GO:0070181
Synonyms: 18S rRNA binding; SSU rRNA binding
Parent terms: is a rRNA binding
